Organism: Homo sapiens
Source: ChEA3 tissue library, skin
Content: genes co-expressed with the factor in samples of this tissue

Co-expressed genes (300):
RALGAPA1, BRWD1, UBN2, ZBTB37, CENPC, ZC3H6, BAZ2B, ANKRD12, ZNF280D, TET2, N4BP2L2, ITPR2, ATAD2B, BLTP1, EPC1, KMT2C, SMAD2, ZNF506, AGO3, XRN1, CRYBG3, MON2, BRAF, TNRC6B, TEX9,
CACNB4, TIGD1, AKAP9, TRPM7, DENND4C, UTRN, MBD5, SYNE2, SCAF11, REL, ASH1L, MPV17L, GCSAML, CEP350, GPR155, SHPRH, CLASP2, MYCBP2, ABCA9, KANSL1L, ARID1B, PCM1, RC3H1, CFLAR, MED13,
MBNL1, WDFY3, NKTR, VPS13B, DOP1A, SMG1, CCSER2, TAOK1, AKAP13, LNPEP, MARCHF1, FRYL, ENTPD1, HELB, ZDHHC21, VPS13C, CEP68, RNF125, ZNF91, HERC1, B4GALNT2, TCF4, RP11-437B10.1, ARHGEF12, SLC16A10,
MGA, KCNB1, ANKRD36, CCDC186, LPP, SLC60A2, PCF11, HOOK3, ZNF431, RPS6KA5, ARHGAP28, ZNF460, DYRK1A, RP11-1023L17.1, ZNF264, DNAJB14, CNKSR3, NIPBL, DMAC2L, HIPK3, NAIP, MACF1, CATSPER2, MAP3K2, NOTCH2NLA,
AC024560.3, LHFPL5, HELZ, ALPK1, LPAR6, APPL1, NRDE2, RP11-484L7.2, RABGAP1L, ZNF292, SLC35A3, MDM4, BPTF, DICER1, SESN3, GOLGA2P5, ARID4B, ARHGAP5, IDE, VCPIP1, CARF, NFAT5, SPG11, GAB1, ZBTB20,
PEX1, SERPINA10, MYO9A, HLA-DQA1, CTD-2554C21.2, ELMO1, MED13L, SMG1P1, CLN5, ABCA6, PLXDC2, CCSER1, CNOT6L, USP8, LRRK2, ZNF141, UBR3, PIK3C2G, KANSL1, SBF2, MAP3K1, RAPGEF5, NBPF19, ZNF442, MKLN1,
PGAP1, KDM3A, SP3, STARD9, SNX13, CCDC30, PLD1, ASPA, IGFL4, RSRC2, TMEM106B, ELK4, ZNF529, ZNF844, FNTA, BRD10, CPLANE1, RUFY2, ABCA5, SECISBP2, HMBOX1, ZNF37BP, ZNF562, SLC2A5, PALMD,
RIF1, GOLGB1, ALG10B, ATG2B, ATP10B, SETX, LRBA, VAV3, DMD, TASOR, ABCA8, ATF7IP, MGAT4A, ACOT11, BMS1P1, ANKRD36B, SYNE1, CHD2, KAT6A, DMXL1, DDHD1, ANKHD1, TUT4, INO80D, BTAF1,
ZNF736, ACOX1, CCL28, TCAF2, RICTOR, SOS2, DENND1B, FBXL3, CLK1, ZNF519, ANGEL2, VPS13A, SECISBP2L, ABCC9, PIK3C3, MRTFB, APLF, AMY2B, FGL2, MCM9, PREX2, SHE, CHD9, GTF2IP7, USP15,
ICE2, YAF2, ZNF471, PNRC1, PUS7L, RORA, PPM1L, CALCRL, ZNF26, FGF13, NBPF26, JAK2, RELCH, MBNL3, SENP6, CCDC125, VPS13D, EXPH5, KLRD1, PHF3, LRIG2, SPATA6L, PPIP5K2, ACSM2A, SELENOP,
RP11-226E21.4, SSH2, RBM39, GAPVD1, TTC39B, CLK4, CLEC7A, ALG11, SGK3, GOLGA4, FER, TRIM2, TRPS1, ATP7A, HECTD1, OLA1P3, ANK3, BCL2, C4BPB, RGPD5, KLHL24, KLF8, DSG1, SFT2D2, KMT2A,
GNB4, ZNF623, SMARCA2, ZCCHC8, PHC3, CCNT2, SRD5A1, UBE3A, DDX17, TOGARAM2, TAF1, POLR1HASP, GPALPP1, KDM7A, GCC2, CYB5R4, PDE6A, ATXN7, DSC1, RUFY3, RNPC3, ZC3H8, CREBRF, ZMAT1, PPM1A

Transcription factor: ELF2 (E74 like ETS transcription factor 2)
